Organism: Caenorhabditis elegans
Source: Alliance of Genome Resources disease annotations
Evidence codes: IEA electronic annotation

Associated genes (10):
- ceh-28 (Homeobox protein ceh-28): implicated via orthology, IEA based on NKX2-5 (Hsa)
- dbl-1 (Protein dbl-1): implicated via orthology, IEA based on BMP4 (Hsa)
- elt-1 (GATA-type domain-containing protein;Transcription factor elt-1): implicated via orthology, IEA based on GATA4 (Hsa)
- lim-7 (LIM/homeobox protein lim-7): implicated via orthology, IEA based on ISL1 (Hsa)
- mab-9 (T-box protein 12): implicated via orthology, IEA based on TBX20 (Hsa)
- myo-2 (Myosin-2): implicated via orthology, IEA based on MYH6 (Hsa)
- myo-5 (MYOsin heavy chain structural genes): implicated via orthology, IEA based on MYH6 (Hsa)
- sos-1 (Son of sevenless homolog): implicated via orthology, IEA based on SOS1 (Hsa)
- tbx-2 (T-box protein 2): implicated via orthology, IEA based on TBX2 (Hsa)
- unc-54 (Myosin-4): implicated via orthology, IEA based on MYH6 (Hsa)

Further genes annotated to more specific terms (17):
crld-1 dhp-1 dhp-2 dib-1 F26G1.1 mks-1 nas-39 nhr-2 osm-1 R08E3.3 sem-4 sex-1 tbx-37 tbx-38 unc-33 vab-1 wshc-5

Disease: atrial heart septal defect
A heart septal defect located in in the septum that separates the two atria of the heart.
Identifier: DOID:1882
Synonyms: atrial septal defect; atrial septal defects; atrioseptal defect; auricular septal defect; congenital atrial septal defect; interatrial septal defect
Parent terms: is a heart septal defect
Child terms with annotated genes: atrioventricular septal defect (7); Holt-Oram syndrome (3); Ritscher-Schinzel syndrome (6); central conducting lymphatic anomaly (1); atrial heart septal defect 2 (1); atrial heart septal defect 3 (3); atrial heart septal defect 4 (1); atrial heart septal defect 6 (1); atrial heart septal defect 7 (1); atrial heart septal defect 9 (1); Oculootofacial Dysplasia (1); Atrial Septal Defect with Atrioventricular Conduction Defects (1)
